response to pheromone
Bos taurus, Gene Ontology annotations

Any process that results in a change in state or activity of a cell or an organism (in terms of movement, secretion, enzyme production, gene expression, etc.) as a result of a pheromone stimulus.

Identifier: GO:0019236
Synonyms: pheromone response
Parent terms: is a response to chemical
Aspect: biological process
Evidence codes: IEA electronic annotation

Genes annotated directly (2):
- GPR180 (G protein-coupled receptor 180): involved in, IEA
- TMEM145 (transmembrane protein 145): involved in, IEA
